Set: rab4a
Organism: Homo sapiens
Source: Harmonizome dataset GeneRIF Biological Term Annotations
Set type: biological term
Association: gene-biological term associations from literature-supported statements describing functions of genes
Measurement: association by literature curation
RAB4A, member RAS oncogene family. This gene is a member of the largest group in the Ras superfamily of small GTPases, which regulate membrane trafficking. The encoded protein is associated with early endosomes and is involved in their sorting and recycling. The protein also plays a role in regulating the recycling of receptors from endosomes to the plasma membrane. Alternatively spliced transcript variants have been observed for this gene. [provided by RefSeq, Dec 2012] (NCBI Entrez Gene Database, 5867)

Genes (7):
CTSL, EGFR, FLT1, NDRG1, PDGFRB, RAB4A, TBC1D16
